Gene list: Activation of the phototransduction cascade
Species: Homo sapiens
Database: Harmonizome dataset Reactome Pathways 2024
Link: https://reactome.org/PathwayBrowser/#/R-HSA-2485179
Set type: pathway
Association: protein-pathway associations from curated pathways
Measurement: association by literature curation

Genes (11):
RHO SLC24A1 CNGB1 PDE6B GNB1 CNGA1 PDE6A GNAT1 GNGT1 SAG PDE6G
